Organism: Homo sapiens
Source: Harmonizome dataset DisGeNET Gene-Disease Associations
Set type: disease
Association: gene-disease associations curated from genetic association studies
Measurement: genetic association by data aggregation from genome-wide association and other genetic association studies

Genes (12):
- CADM1 (cell adhesion molecule 1)
- LARS2 (leucyl-tRNA synthetase 2, mitochondrial)
- RECK (reversion inducing cysteine rich protein with kazal motifs)
- DLEC1 (DLEC1 cilia and flagella associated protein)
- VEGFA (vascular endothelial growth factor A)
- TCF7L2 (transcription factor 7 like 2)
- DLC1 (DLC1 Rho GTPase activating protein)
- LRRC4 (leucine rich repeat containing 4)
- DYNLL1 (dynein light chain LC8-type 1)
- TCF4 (transcription factor 4)
- RASSF1 (Ras association domain family member 1)
- SMUG1 (single-strand-selective monofunctional uracil-DNA glycosylase 1)

Gene list: Chronic Nasopharyngitis
Link: https://www.disgenet.org/browser/0/1/0/C0155826
